regulation of SNARE complex assembly (GO:0035542)
Saccharomyces cerevisiae, YeastEnrichr library GO Biological Process 2018

Set type: genes annotated to a Gene Ontology biological process

Genes (9):
VPS16, VPS33, SEC6, VAM6, PEP3, PEP5, VPS45, VPS41, SLY1
